Transcription factor: Tbp (TATA binding protein)
Organism: Drosophila melanogaster
Source: TFLink, small- and large-scale evidence

Targets (2501):
14-3-3epsilon, 14-3-3zeta, 18w, 18w-RA, 5-HT2-RB, 5-HT2A, a, Aatf, aay, Abcd3, abs, ac, Acbp1, Acf, Ack, Act42A, Act5C, Ada2b, AdamTS-A, AdamTS-B, Adf1, AdipoR, Adk2, Adss, Ae2,
ago, AGO1, AIMP1, Akap200, akirin, Alg1, Alg2, Alh, Alh-RI, Alhambra, AlkB, Alp4, alpha-Man-Ia, alpha-Man-Ib, alpha-Man-IIb, alphaTub84B, alt, Ama, amd, amos, Amph, Amun, Ance, anchor, Ank,
anne, Anp32a, Antp, AnxB11, AnxB9, aop, aos, ap, AP-2alpha, AP-2sigma, Apc, aPKC, apolpp, app, Aprt, apt, apt-RB, aqz, Arc1, Arf1, Arfrp1, Ark-RB, Arl4, arm, armi,
Arms, Arpc1, Arpc2, arr, Art7, aru, aru-RA, Asap, asp, Asph, ASPP, AspRS, ast, Atg1, Atg13, Atg18a, Atg18b, Atg2, Atg3, Atg5, Atg8a, atl, ato, atos, ATPsynbeta,
ATPsynC, ATPsynD, ATPsynF, ATPsynO, aus, aux, ave, awd, Axn, Axud1, B-H1, B4, B52, bab2, babos, Bacc, baf, Baldspot, ball, bap, Bap55, bard, baz, bbg, bbg-RC,
BBS1, BBS1-RA, BCAS2, Bcat, BcDNA.GH05095, BcDNA.LD23371, BCL7-like, bdg, be, beat-Ia, beat-Ia-RA, beat-IIIc, bel, Best1, beta-Man, beta-Spec, betaTub56D, betaTub60D, bi, bib, bic, Bicra, bif, bigmax, Bin1,
bin3, bip2-RA, Bka, bl-RB, blot, blot-RB, blot-RC, bmm, bnb, BNIP3, bnk, bnl, BobA, BobB, BOD1, boi, boi-RD, bol, Boot, BORCS6, bou, bowl, Br140, brat, Brd,
Brd8, brk, Bro, Brr2, BRWD3, bsd, Bsg, BTBD9, btsz, Buffy, bug, BuGZ, bun, bves, bwa, Bx42, bys, c(2)M, c11.1, C3G, ca, Ca-Ma2d, CaBP1, cact, cactin,
cad, Cad74A, Cad87A, Cad88C, CadN, Cadps, Caf1-105, Caf1-105-RA, Caf1-55, CAH3, CalpA, CalpB, Calr, Cam, cana, Caper, Capr, caps, car, CASK, cass, Cat, cathD, caup, CBP,
Ccdc114, Ccdc85, CCKLR-17D3, Ccm3, CCT2, CCT4, CCT5, Cct5-RB, CD98hc, Cdc14, Cdc27, Cdc7, Cdep, CdGAPr, cdi, cdi-RA, cdm, ced-6, CenB1A, cenB1A-RB, CenG1A, Cep164, Cerk, cg, cg-RF,
CG10005, CG10011, CG10026, CG10035, CG10035-RA, CG10057, CG10249-RJ, CG10283, CG10283-RB, CG10286, CG10321, CG10338, CG10353, CG10353-RD, CG10375, CG10383, CG10405, CG10444, CG10466, CG10479, CG10492, CG10516, CG10550, CG10550-RB, CG10576,
CG10581, CG10646, CG10731, CG10731-RA, CG10737, CG1074, CG10949, CG11018, CG11030, CG11049-RE, CG11050, CG11076, CG11109, CG11136-RA, CG11138-RC, CG11151, CG11271, CG11294, CG11357, CG11362, CG11367, CG11382, CG11414, CG1142, CG11444,
CG11498, CG11523, CG11537, CG11537-RA, CG11551-RA, CG11597, CG11597-RA, CG11699, CG11700, CG1172, CG11777, CG11777-RA, CG11788, CG11791, CG11825, CG11839, CG11839-RA, CG11844-RB, CG11857, CG11859-RA, CG11873-RA, CG11935, CG11964, CG12010, CG12010-RB,
CG12025, CG12091, CG12093, CG12112, CG12128, CG12128-RA, CG12177, CG12187-RA, CG12194, CG12211, CG12299, CG12420, CG12496, CG12581, CG12581-RA, CG12641-RA, CG1265, CG12676-RA, CG12708, CG12730, CG12848, CG12863, CG12863-RA, CG12929, CG12929-RA,
CG12929-RB, CG12935, CG12974, CG12986, CG13000, CG13000-RA, CG13001, CG13055, CG13087-RA, CG13185, CG13192, CG13217, CG13287, CG13287-RA, CG13300, CG13334, CG13339, CG13339-RA, CG13398, CG13408, CG13427, CG13454, CG13484, CG13501, CG13531,
CG1360, CG1371, CG13711, CG13712, CG13713, CG13716, CG13784, CG13800-RA, CG13868, CG13886, CG13917, CG13921, CG13921-RC, CG13970, CG13970-RA, CG14005, CG14014, CG14036, CG14036-RA, CG14047-RF, CG14194, CG14207, CG14207-RA, CG14235-RA, CG14292,
CG14292-RA, CG14427, CG14440, CG14441, CG14450, CG14450-RA, CG14478, CG14502, CG14641, CG14656-RA, CG14710, CG14767, CG14767-RB, CG1486, CG14915, CG14937, CG14950-RB, CG14965, CG14968, CG14995, CG14995-RC, CG14995-RD, CG15025, CG15160, CG15236,
CG15307-RA, CG1532, CG15335-RB, CG15382, CG15390, CG15439, CG15465, CG15480, CG15482, CG15514, CG15528, CG15533, CG15533-RA, CG15601, CG15609-RE, CG15628, CG15696, CG1571, CG15717, CG15744-RA, CG15747, CG1575, CG15876, CG15922, CG1637,
CG1662, CG1671, CG16751, CG16758, CG16758-RE, CG1677, CG16804, CG16813, CG16815, CG16888, CG16903, CG16959, CG16971, CG16972, CG17002, CG17090-RA, CG17110, CG17168, CG17249, CG17271, CG17327, CG17337-RA, CG17370-RC, CG17490, CG17574,
CG17625, CG17646, CG17646-RA, CG17681, CG17681-RA, CG17735-RB, CG17778, CG17786, CG17841, CG17977, CG18011, CG1806, CG18081, CG1809, CG1812, CG18132, CG18269, CG18269-RA, CG18766, CG1902, CG1910, CG1943, CG2004, CG2059, CG2065,
CG2116, CG2157, CG2162, CG2186, CG2201, CG2211, CG2218, CG2310, CG2663, CG2765, CG2852, CG2865, CG2909, CG2921, CG2972, CG30015, CG30020, CG30089, CG30105, CG30122, CG30122-RB, CG30156, CG30289, CG30338, CG3036,
CG3038, CG30387-RG, CG30394, CG3071, CG3085, CG31038, CG31038-RC, CG3104, CG31064, CG31064-RE, CG31123, CG31125, CG31141, CG31149-RA, CG31211, CG31232, CG31367-RA, CG31516, CG31626, CG31626-RB, CG31635, CG31637, CG31710, CG31848, CG31848-RA,
CG3198, CG31998, CG31998-RA, CG32043-RC, CG32066, CG32100, CG32147, CG3216, CG32176, CG32243, CG3226, CG32264, CG32264-RB, CG32264-RE, CG32264-RF, CG32306-RD, CG32313, CG32428, CG32428-RA, CG32447, CG32458-RA, CG32541-RA, CG32638, CG32679, CG32679-RA,
CG32685-RC, CG32700, CG32705, CG32717-RA, CG32741-RA, CG32767, CG32767-RB, CG3277, CG32782-RC, CG32955, CG32982, CG33111, CG33155, CG33170, CG33170-RA, CG33199, CG33203, CG33217, CG33228, CG33228-RA, CG33232-RA, CG33298, CG33474, CG33474-RA, CG33555-RA,
CG33558-RA, CG33635, CG33635-RA, CG33691-RB, CG33932, CG33941, CG34001, CG34001-RA, CG34136-RA, CG34214, CG34224, CG34224-RA, CG34231, CG34266, CG34339-RB, CG34352-RA, CG34353, CG34371-RA, CG34396, CG3548, CG3609, CG3630, CG3651, CG3655, CG3662,
CG3702, CG3726, CG3735, CG3776, CG3847, CG3862, CG3894, CG3902, CG3909, CG3918, CG3919, CG40045, CG40045-RA, CG4037, CG4042, CG40451-RA, CG41099, CG4119, CG41452-RA, CG4194, CG42238, CG42238-RA, CG42240, CG42240-RA, CG42245-RA,
CG42286-RA, CG42340, CG42388-RF, CG42389-RG, CG42488, CG42507, CG42524, CG42535, CG42535-RA, CG42536, CG42536-RA, CG42542, CG42613, CG42663, CG42663-RB, CG42681, CG42699, CG42724, CG42762, CG4278, CG42788, CG42819, CG42819-RA, CG4294, CG43085,
CG43102, CG43116, CG43163, CG43184, CG4360, CG43659, CG43693, CG43725, CG43736, CG43740, CG43759, CG43954, CG44085, CG44194, CG44245, CG4440, CG4452, CG4455, CG44774, CG44838, CG45086, CG45087, CG45092, CG45263, CG46307,
CG46309, CG46312, CG4639, CG4676, CG4678, CG4702, CG4768, CG4806, CG4820, CG4927, CG4949, CG5056, CG5116, CG5149, CG5191, CG5196, CG5199, CG5273, CG5275, CG5292, CG5340, CG5346, CG5355, CG5439, CG5445,
CG5500, CG5510, CG5569, CG5715, CG5746, CG5776, CG5787, CG5823, CG5828, CG5888, CG5934, CG5946, CG6001, CG6006, CG6026, CG6330, CG6333, CG6398, CG6424, CG6454, CG6695, CG6700, CG6701, CG6726, CG6785,
CG6788, CG6833, CG6847, CG6885, CG6937, CG6961, CG6983, CG7029, CG7071, CG7120, CG7130, CG7156, CG7227, CG7239, CG7271, CG7326, CG7420, CG7484, CG7518, CG7656, CG7692, CG7744, CG7841, CG7879, CG7884,
CG7914, CG7943, CG7966, CG7974, CG8003, CG8031, CG8034, CG8036, CG8066, CG8086, CG8173, CG8176, CG8229, CG8281, CG8321, CG8441, CG8468, CG8483, CG8617, CG8654, CG8668, CG8675, CG8677, CG8765, CG8810,
CG8908, CG8939, CG8960, CG9114, CG9171, CG9281, CG9300, CG9328, CG9406, CG9469, CG9480, CG9514, CG9577, CG9609, CG9663, CG9752, CG9784, CG9795, CG9798, CG9815, CG9921, Chchd2, CheA56a, CheB42c, CheB42c-RA,
chic, chif, chk, chn, Chpf, chrb, Chro, Chsy, ci, CIAPIN1, cib, cic, cindr, Cipc, Cisd2, CkIalpha, CkIIbeta, ckn, Cks30A, Cks85A, Clamp, ClC-c, Clic, CLIP-190, clu,
cmet, cnc, Cndp2, cnk, cnn, cno, Cnx99A, colt, comm, comm2, Con, Coop, cora, corn, coro, Corp, Cortactin, corto, cos, COX5A, COX5B, COX6B, COX7C, cpa, cpb,
Cpes, Cpr, crb, crc, CrebA, CrebB, Crk, croc, crp, Csk, Csp, csul, CtBP, Cth, ctp, Ctr9, ctrip, CtsB, CtsL1, cue, cuff, Cul4, Cul5, cv-2, CycA,
CycB, CycB3, CycC, CycE, CycG, CycH, CycH-RA, Cyfip, Cyp1, Cyp28a5, Cyp6a22, cype, Cypl, cyr, Cys, Cyt-b5, D, D1, DAAM, Dab, dac, dally, dan, danr, dap,
Dark, daw, Daxx, dbe, dbeta3GnT, dbo, Dbx, Dcp-1, DCP2, Dd, Df31, Dg, Dgk, Dgp-1, dgt1, Dhdds, Dhpr, Dhx15, Diap1, Diap2, dib, Dic1, did, Diedel, dikar,
Dis3, Dis3-RA, disco, dlp, dmGlut, dmpd, dmt, Dmtn, DnaJ-1, DnaJ-H, DnaJ-H-RB, dnk, dnr1, Doa, Doc1, dock, Dok, dom, dome, Dora, Dp, dp-RC, Dp1, Dph4, Dph5,
Dpit47, dpn, dpp, dpr16, dpy, Dr, Drak, Drat, Dredd, Dref, Drep1, drk, drl, drm, drn, dro6-RA, Droj2, drongo, drongo-RC, drongo-RE, drpr, Drsl6, ds, Dscam1, dsd,
dsd-RA, Dsp1, Dtg, dunk, dup, dx, Dyrk2, Dyrk3, Dys, E(bx), E(Pc), E(spl)m2-BFM, E(spl)m3-HLH, E(spl)m4-BFM, E(spl)m5-HLH, E(spl)m7-HLH, E(spl)m8-HLH, E(spl)malpha-BFM, E(spl)mbeta-HLH, E(spl)mdelta-HLH, E(spl)mgamma-HLH, e(y)3, E2f1, E3, Eaf,
eas, east, east-RB, Eb1, Eb1-RA, Eb1-RF, ebi, ec, eco, EcR, Ect3, ed, ed-RA, edl, eEF1alpha1, eEF1beta, eEF1gamma, eEF2, eEF5, eff, Egfr, egr, Ehbp1, eIF1, eIF1A,
eIF2beta, eIF2gamma, eIF3a, eIF3b, eIF3f1, eIF3h, eIF3j, eIF3l, eIF4A, eIF4G1, eIF4G2, eIF5, eIF5B, eIF5B-RB, eIF6, Eip63E, elav, Elba1, Elba2, Elba3, elm, Elp1, Elp3, Elp6, emb,
emc, EMC2B, EMC5, ems, en, ena, EndoA, ens, ens-RA, eRF1, eRF3, erm, Ero1L, ERR, esg, esn, Esp, eve, ex, exd, exex, ey, fabp, fas, fas-RA,
Fas1, Fas2, Fas3, FASN1, Fatp3, fax, Fbxl7, FBXO11, fd102C, fd19B, fd96Cb, Fem-1, feo, FER, Fer1HCH, Fer1HCH-RB, Fer2LCH, Fib, fidipidine, Fife, Fili, Fili-RC, Fim, Fim-RC, Fim-RD,
Fit1, fj, Fkbp12, Fkbp14, Fkbp39, fkh, fl(2)d, Flacc, flfl, fliI, flz, fne, Fnta, fog, foi, fok, for, frc, frj, Frl, fs(1)h, fs(1)N, fs(2)ltoPP43, fs(2)ltoPP43-RA, fs(2)ltoPP43-RB,
Fsn, ftz, FucT6, Fur1, fuz, fwd, fz, fz2, fz4, fzr, G9a, Gadd45, Galphai, Galphaq, gbb, Gbeta13F, Gbeta76C, Gbs-70E, gcl, Gclc, Gclm, gcm, GCS2alpha, Gdh, Gdi,
gdl, gdl-ORF39, GEFmeso, geko, geminin, gish, GLaz, GLaz-RA, GlcAT-P, GlcT, glec, Gli, GlnRS, glo, Glycogenin-RB, GMF, Gnptab, goe, Gp150, Gp150-RC, Gp93, Gpdh1, gpp, Gr59a, Gr5a,
Grip84, grn, grnd, gro, Grp170, gsb, GstD1, GstD11, GstE3, GstO1, GstO2, GstS1, GstT4, gt, gudu, Gug, gukh, gw, Gyc32E, Gyg, H, H15, Hacl, halo, halo-RB,
hang, Haspin, hay, hb, hbn, HBS1, Hcf, HDAC1, HDAC4, HDAC4-RB, HDAC6, HDAC6-RB, heca, Hel25E, Hel89B, hep, heph, Herp, Hers, hfp, HGTX, hh, hid, hig, Him,
HINT1, Hipk, His1:CG33807, His1:CG33864, His2Av, His3, His3.3A, His3.3B, His4:CG31611, hkb, hll, Hmbs, HmgD, Hmgs, HmgZ, Hmt-1, Hmt4-20, Hmu, Hmu-RA, HnRNP-K, hoip, homer, homer-RB, how, Hph,
hppy, HPS4, Hr39, Hrb87F, Hrb98DE, hrg, Hs2st, Hsc70-3, Hsc70-4, Hsf, Hsp22, Hsp23, Hsp26, Hsp27, Hsp67Bc, Hsp68, Hsp70Aa, Hsp70Ab, Hsp70Ba, Hsp83, hth, htk, hts, Hyls1, I-2,
ich, Idi, if, ifc, IFT52, ihog, Ilk, imd, Imp, ImpE2, ImpL2, inc, Incenp, ind, Indy, Inos, InR, insv, IntS2, IntS6, inv, Invadolysin, Inx2, Inx3, Ip259,
IP3K1, IP3K1-RA, Ip6k, IPIP, Ipo9, Iswi, ITP, itpl1, itpl2, Itpr, jagn, jar, Jarid2, Jasper, jbug, jigr1, jing, JMJD6, jog-RB, Jra, jumu, Jupiter, jvl, Kank, Kat60,
katanin-60-RA, kay, Kdm2, Kdm3, Kdm4B, kdn, Keap1, kek1, kek1-RA, kek4, kel, ken, kermit, Khc-73, kibra, kis, kis-RA, kis-RC, klar, klg, Klp31E, Klp67A, Klp98A, klu, kmr,
kni, knon, koi, koi-RA, koko, KP78a, KP78b, Kpc1, Kr, kra, kri, Krn, KrT95D, krz, kst, ktub, kuk, kuk-RB, kuz, l(1)G0320, l(1)G0469, l(1)sc, l(2)dtl, l(2)k01209, l(2)k09022,
l(2)k10201, l(2)tid, l(3)07882, l(3)neo38, La, lab, Lac, lace, Lam, Lamp1, LanA, LanB1, LanB2, lap, lark, larp, Larp4B, Lasp, lawc, lbk, lbk-RA, LBR, Ldh, lectin-22C, lgs,
Lhr, lic, lig, lilli, Lim1, lin, lin-28, Lint-1, Liprin-alpha, Lk6, Lnk, Lnpk, loco, lola, Lpin, Lrch, LRP1, Lrt, Lsd-2, Lsm10, Lsm10-RA, LSm7, Ltn1, luna, lute,
lwr, mad2, Madm, Magi, mago, mam, MAPk-Ak2, mars, mas, mask, Mat89Ba, mats, mav, mbc, mbc-RA, Mbs, Mbs-RA, Mccc1, Mcm6, Mcm7, Mcr, Mdr49, MED19, MED26, MED27,
mEFG1, Megf8, mei-38, mei-S332, melt, Meltrin, Membrin, Men, Men-b, MEP-1, MESK2, MESR3, MESR4, MESR4-RB, mew, mfas, mfas-RG, mfas-RJ, mfas-RK, mfas-RO, mfrn, MFS10, MFS14, MFS17, Mgat2,
mgl, Mgstl, Mgstl-RA, Mhcl, Mi-2, mib1, Mical, mid, mim, Mio-RE, Mip, mip120, miple2, mira, mirr, MKP-4, Mkp3, mld, mld-RA, Mms19, mms4, mmy, mnb, Mob2, mod,
mod(mdg4), Mondo, mor, morgue, Mpc1, Mpcp2, mri, Mrp4, Mrp5, mRpL16, mRpL17, mRpL22, mRpL32, mRpL34, mRpL4, mRpL47, mRpL53, mRpS14, mRpS16, mRpS17, mRpS21, Mrtf, Mrtf-RC, ms(3)K81, msi,
msi-RB, msl-1, msl-2, msl-3, msn, MsrA, Mst85C, mt:CoII, mt:CoIII, mt:ND1, mt:ND3, mt:ND5, Mtap, MTF-1, mtgo, mthl1, mthl14, Mtp, Mtr4, mts, mub, mud, mura, mura-RC, Muted,
Mvl, Myb, Mybbp1A, Myc, myo, Myo10A, MYPT-75D, mys, N, Naa15-16, Naa20A, nab, Nab2, Nacalpha, nAChRbeta3, NaCP60E, nAcRbeta-21C-RB, NaPi-III, NAT1, Naxe, Ncc69, ncd, nclb, Ncoa6, ND-B17,
ND-MWFE, ND-PDSW, Ndae1, Ndf, Ndfip, Neb-cGP, nej, Nek2, Nelf-A, Nelf-E, Nemp, nemy, Neos, nerfin-1, nero, net, NetA, NetB, Neu2, Neu2-RA, neur, Nf-YC, NFAT, Nhe2, NHP2,
NimC1, nimC1-RA, NimC4, Nin, nito, NKAIN, nkd, Nmda1, Nmdmc, nmo, noc, noi, Non1, Non2, nonA, nop5, Nop56, Nop60B, Nost, Nrg, nrm, nrm-RA, nrm-RB, Nrt, Nrx-IV,
NSD, Nt5a, Ntf-2, NTPase, nub, NUCB1, nuf, nuf-RB, Nufip, Nufip-RA, nullo, numb, Nup153, Nup154, Nup205, Nup214, Nup35, Nup37, Nup50, Nup58, Nup93-1, Nup93-2, Nup98-96, Nurf-38, nvy,
oaf, Oamb, Oatp26F, Oatp74D, Obp99a, oc, Ocho, ocm, Oda, odd, ogre, olf413, omd, opa, Or71a, Orai, Orc5, Orcokinin, ORF1, osa, Osi17, osp, otk, otk2, out,
oys, p190, P5cr-2, p8, pAbp, pad, Paip1, Pak3, pan, PAN2, PAN3, pasi1, Pat1, path, Patronin, pbl, Pc, Pcf11, Pcf11-RA, Pcif1, Pcl, PCNA, pcs, Pcyt1, Pdcd4,
Pde11, pdgy, Pdhb, Pdi, Pdk1, pdm2, Pdss2, peb, Pect, pelo, Pen, Pep, Pepck, pes, Pex11c, Pex3, Pez, Pez-RA, Pfdn6, Pgant5, Pgant7, Pgant9, Pgi, Pgk, ph-d,
ph-d-RB, ph-p, Phae1, Phf7, PhKgamma, PhKgamma-RA, phtf, phu, phyl, Pi3K21B, Pi3K68D, pico, Piezo, pigs, Pino, pio, Pits, Pitslre, Pka-C1, Pka-R2, pkaap, Pkc53E, ple, PlexA, plexA-RB,
PlexB, Pli, pll, Plp, plu, plx, PMCA, pns, pnt, pnut, PNUTS, Poc1, pod1, Pof, PolA1, PolA2, PolE4, polo, PolQ, Polr1E, Polr2A, Polr2E, Polr2F, Pomp, Pop4,
porin, Pp2C1, Pp4-19C, Ppa, Ppat-Dpck, ppk19, ppk29, PQBP-1-RA, PQBP1, prage, PRAS40, Prat, prd, pre-lola-G, PRL-1, prod, pros, Prosalpha7, Prosap, Prosbeta1, Prp16, Prp3, Prp38, Prx2, Prx6b,
Prx6c, ps, ps-RK, Psa, Psa-RA, Psa-RC, Psc, PsGEF, Psi, ptc, Pten, Ptp4E, Ptp4E-RC, Ptr, Ptx1, puc, puml, put, put-RA, Pvf3, pwn, pwn-RA, px, px-RC, pxb,
Pxd, pyd, pyd-RJ, pyd3, pyr, pzg, qkr58E-3, qless, Qsox1, r, r2d2, Rab1, Rab23, Rab26, Rab27, Rab30, Rab5, Rab6, Rac2, Rack1, Rad23, Rala, Ran, RanBP3, RanGAP,
RapGAP1, ras, Ras64B, Ras85D, raskol, Rassf, rau, Rb97D, Rbbp5, Rbp1-like, Rbp6, Rcc1, Rcd-1, rdgA, rdgBbeta, rdog, rdx, Reck, RecQ5, RecQ5-RB, ReepA, ref(2)P, Ref1, REG, Remo,
repo, REPTOR, REPTOR-BP, Ret, retm, retn, Rexo5, RfC38, RFeSP, rg, Rgk1, Rgl, rgr, rgr-RA, rho, Rho1, RhoGAP15B, RhoGAP15B-RB, RhoGAP19D, RhoGAP71E, RhoGAP92B, RhoGAP93B, RhoGEF3, RhoU, rib,
Ric, rictor, Rim2, rin, RIOK2, Rip11, Ripalpha, rk, rk-RA, rk-RC, Rlb1, RluA-1, Rm62, RN-tre, RNASEK, RnpS1, RnrS, ro, robo2, Roc1a, Roc2, rogdi, Rok, Rop, roq,
RpL10, RpL10Ab, RpL11, RpL12, RpL13, RpL13A, RpL14, RpL15, RpL17, RpL18, RpL18A, RpL19, RpL22, RpL23, RpL24, RpL26, RpL27, RpL27A, RpL28, RpL3, RpL30, RpL31, RpL32, RpL36, RpL36A,
RpL37-1, RpL38, RpL4, RpL40, RpL41, RpL5, RpL7, RpL7A, RpL8, RpL9, RpLP0, RpLP1, Rpn13, Rpn2, Rpn6, Rpp20, rpr, RpS11, RpS12, RpS14a, RpS14b, RpS15, RpS15Aa, RpS15Ab, RpS16,
RpS17, RpS18, RpS19a, RpS2, RpS20, RpS21, RpS25, RpS26, RpS27, RpS27A, RpS28a, RpS28b, RpS29, RpS3, RpS30, RpS3A, RpS4, RpS5a, RpS6, RpS7, RpS8, RpS9, Rpt5, Rrp42, Rrp45,
Rrp47, Rrp5, Rsf1, rt, Rtf1, RtGEF, Rtnl1, Rtnl1-RD, run, rut, Rx, S, S6k, S6KL, sad, sala, salm, Sam-S, SamDC, Sap-r, Sap130, Sap30, Sara, sas, sba,
sbb, Sbds, sbm, sc, Sc2, Sc2-RA, SC35, SC35-RB, sca, scb, sced, scf, scny, scpr-C, scra, scramb2, scrib, scrt, Scsalpha2, scw, scyl, Sdc, SdhBL, SdhC, sdk,
sdt, sdt-RB, sea, Sec61alpha, Sec61beta, SecS, sei, SelG, Sema1a, Sema1b, Sema2a, senju, sens, Sep4-RG, Septin1, Septin4, seq, Ser, Serinc, Set, Set8, SF1, SF1-RA, SF2, Sf3b3,
sfl, Sfmbt, Sfp26Ad, sgg, sgl, Sh3beta, SH3PX1, shep, shg, Shmt, shot, shrb, Shrm, sicily, sick, side, side-RB, side-V, Sik3, sim, simj, Sin3A, Sirt1, Sirt2, Sirt4,
Sirup, sisA, Six4, Six4-RB, siz, SK, Sk2, skd, SKIP, skl, SkpA, sky, slam, Slbp, Slc25A46a, Slc45-1, Slh, sli, slim, slmo, slou, slp1, sm, smal, SMC1,
SmD3, Smg5, smp-30, Smr, Smu1, Smurf, sn, sna, snama, SNCF, SNF4Agamma, sno, Snoo, Snoo-RD, Snp, snRNP-U1-C, SNRPG, sns, sns-RA, Snx27, Snx3, so, sob, Sobp, Socs36E,
sofe, sog, Sos, Sox102F, SoxN, sp3, Spase22-23, SpdS, Spec2, spen, spg, spi, spict, spin, spir, Spn55B, spo, SPoCk, SPoCk-RC, spoon, Spp, SppL, Spps, Spred, spri,
sprt, Spt-I, sqd, squ, sr, Sr-CII, Sr-CII-RA, sra, Src42A, Src64B, Srp9, SRPK, SRPK-RA, SRPK-RB, SRPK-RC, Srrm234, Sry-alpha, Ssb-c31a, Ssl1, ssp, SsRbeta, sta, stas, Stat92E, stau,
stc, stg, sti, Stip1, stl, Stoml2, Stt3B, stwl, stx, sty, Su(dx), Su(H), su(sable), Su(Tpl), Su(var)2-10, Su(var)2-10-RG, Su(var)2-10-RI, Su(var)2-HP2, Su(var)205, Su(var)3-9, su(w[a]), Su(z)12, Su(z)2, Sulf1, Sumo,
Surf6, Suv3, sv, Svil, svp, Swip-1, Sxl, Syb, syd, Sym, syndapin, Syt14, Syx18, Syx1A, T48, TAF1B, TAF1C-like, Taf2, Taf3, Taf4, tai, tai-RA, Tailor, tal-1A, tal-2A,
tal-3A, tal-AA, Taldo, Tango11, tank, tara, Tasp1, Tbh, Tbp, TBPH, Tctp, Tdc1, Tdrd3, tefu, tei, temp, Ten-a, Ten-m, TER94, term, Tet, tex, TfIIA-L, TfIIA-S, TfIIEalpha,
THG, Thor, thr, Tim17b, Tim9a, Timp, tinc, Tis11, TkR86C, tkv, tkv-RA, tkv-RC, Tl, tld, Tlk, tlk-RC, tll, Tm1, TMEM216, Tmep, Tmhs, tmod, tmod-RA, tmod-RC, TMS1-RA,
Tmtc3, tna, tna-RB, toc, toc-RF, Toll-6, Toll-7, Tollo, Tom, Tom7, Top1, Top2, Top3beta, tou, toy, TP53INP, TppII, Traf4, tral, trbd, trbl, Tre1, Trf2, Trf4-1, trh,
Trim9, Trl, trn, trn-RA, Trpm, trr, trx, Trx2, tsg, tsh, Tsp42Ed, Tsp42Ee, Tsp96F, tsr, Ttd14, ttk, TTLL12, TTLL5, tty, Tudor-SN, tup, Tusp, Tusp-RC, tutl, twi,
Txl, tyn, U2af38, Ube4B, Ubi-p5E, Ubi-p63E, ubl, Ubqn, Ubr1, Ubx, Uch-L5, udd, Uev1A, Ufd1, Ufl1, Ufm1, uif, Unc-115a, unc-4, unc-5, Unc-76, unk, upd1, upd2, Upf2,
UQCR-14, UQCR-C1, UQCR-C2, UQCR-Q, ush, Usp10, Usp15-31, Usp16-45, Usp2, Usp47, Usp7, uzip, Vajk1, vari, vari-RB, Vav, velo, verm, verm-RC, verm-RE, verm-RF, vex, vfl-RB, vg, Vha13,
Vha16-1, Vha16-5, Vha26, Vha44, Vha55, VhaAC39-1, VhaAC45, VhaPPA1-1, vig, vig2, vih, vimar, vlc, Vlet, vls, Vml, vn, Vps20, Vps20-RA, Vps24, Vps33B, Vps39, Vps60, Vps8, vri,
Vrp1, Vrp1-RE, vsg, Vsx1, Vsx2, vvl, wake, wap, wb, wb-RB, wcd, wcy, wda, wde, Wdr37, Wdr62, wech, wg, wgn, whd, Wnt5, wntD, woc, woc-RB, wuho,
xit, xmas, XNP, Xrcc2, y, Yeti, Ype, yps, Ythdc1, ytr, Z600, ZAP3, Zasp52, Zdhhc8, zen, zen2, zfh1, zfh2, zip, Zip48C, zld, Zn72D, ZnT63C, ZnT77C, zpg,
Zyx
